Gene list: PVP(WBbt:0006832)
Species: Caenorhabditis elegans
Database: WormEnrichr library Anatomic Associations WormBase 2018
Set type: genes associated with an anatomical structure

Genes (21):
cam-1, cho-1, ddr-1, dgn-1, fmi-1, ida-1, inx-10, inx-7, kvs-4, lin-11, mbr-1, nhr-67, nlp-7, npr-17, pdf-1, srab-12, unc-103, unc-17, unc-30, unc-53, unc-7
